# phosphatidylinositol 3-kinase complex, class III

Organism: Rattus norvegicus
Source: Gene Ontology annotations
Aspect: cellular component
Evidence codes: IBA biological aspect of ancestor; IEA electronic annotation; ISO sequence orthology; ISS sequence or structural similarity

A phosphatidylinositol 3-kinase complex that contains a catalytic class III phosphoinositide 3-kinase (PI3K) subunit bound to a regulatory (adaptor) subunit. Additional adaptor proteins may be present. Class III PI3Ks have a substrate specificity restricted to phosphatidylinositol (PI).

Genes annotated directly (6):
- Atg14 (autophagy related 14): part of, ISS; IBA; IEA; ISO
- Becn1 (beclin 1): part of, ISS; IEA; ISO
- Pik3c3 (phosphatidylinositol 3-kinase, catalytic subunit type 3): part of, ISS; IEA; ISO
- Pik3r4 (phosphoinositide-3-kinase, regulatory subunit 4): part of, ISS; IEA; ISO
- Rb1cc1 (RB1-inducible coiled-coil 1): part of, IEA; ISO
- Uvrag (UV radiation resistance associated): part of, IEA; ISO

Genes annotated directly: part of, ISO (5):
- Ulk1 (unc-51 like autophagy activating kinase 1)
- Nrbf2 (nuclear receptor binding factor 2)
- LOC100363472 (nuclear receptor-binding factor 2-like)
- Atg13 (autophagy related 13)
- Nrbf2l1 (nuclear receptor binding factor 2 like 1)

Further genes annotated to more specific terms (1):
Becn2

Identifier: GO:0035032
Synonyms: class III PI3K complex; phosphoinositide 3-kinase complex, class III
Parent terms: is a phosphatidylinositol 3-kinase complex
Child terms with annotated genes: phosphatidylinositol 3-kinase complex, class III, type I (4); phosphatidylinositol 3-kinase complex, class III, type II (5)
